GeneRIF Biological Term Annotations
Organism: Homo sapiens
Source: Harmonizome
Statements describing functions of genes distilled from biomedical publications

C1QBP, FBL, RRP1 (nop52)
CRK, CRKL, KLF6, NOS2, PON1 (flu)
COL6A1, COL6A2, SMN2, SOD1 (nuchal)
LTF, TRPV1, ZG16 (polyvalent)
FOXE1, PAX8 (hemiagenesis)
CYLD, MIR181B1, MIR21, PTEN, STAT3 (mir181b1)
CD38, MIR140 (mir1403p)
CXCL8, FGF7, HGF (inflammations)
CAV3, TTN (rippling)
MAPK1, TSG101 (p6gag)
IRAK1, MYD88, NFKB2, NLRP12 (monarch1)
ALK, BRAF, HRAS (spitzoid)
BCL2, CCND1, IL6ST, PAX5, POU2AF1 (plasmacytoma)
SLC16A12, SLC5A2, SLC6A8 (glucosuria)
LINC00273, NEWENTRY (t17)
PRF1, RAB27A, STXBP2, UNC13B, UNC13D (haemophagocytic)
OGA, TGFBR3 (myxoinflammatory)
AIFM1, TMSB15A (kainic)
COL18A1, GPA33, TPMT (mgkg)
CDH1, CXCL16, FHIT (xanthogranulomatous)
LEP, MC4R, OXT, SIM1 (hyperphagic)
APOA5, MIR210, MIR485 (mir4855p)
CXCL8, IL6 (bia)
FOS, HIF1A, TP73, VEGFA (involutional)
BRAF, PEA15, SMURF2 (selumetinib)
B2M, CHI3L1, S100B (purulent)
MIR200A, MIR200B, MIR429 (mir200b429)
MIR106B, REST (mir106)
APP, CD40, CD40LG (scd40)
ACACA, MLYCD, PRKAB1 (malonyl)
